Organism: Drosophila melanogaster
Source: Alliance of Genome Resources curated wild-type expression
Further genes annotated only to more specific terms: 511

Genes expressed here (51):
- ab (abrupt): (embryonic stage 14, RNA in situ) PMID:27840106; (embryonic stage 13, RNA in situ) PMID:27840106; 2 more
- apt (apontic): (embryonic stage 17, northern) PMID:9384592; (embryonic stage 17, immunohistochemistry) PMID:9384592; 27 more
- asRNA:CR46469 (antisense RNA:CR46469): (embryonic stage 9, RNA in situ) PMID:30393032
- asRNA:CR46473 (antisense RNA:CR46473): (embryonic stage 11, RNA in situ) PMID:30393032; (embryonic stage 12, RNA in situ) PMID:30393032
- Awh (Arrowhead): (embryonic stage 14, RNA in situ) PMID:27840106
- bi (bifid): (embryonic stage 12, in situ reporter) PMID:23063363; (dorsal closure stage, in situ reporter) PMID:23063363; 8 more
- btd (buttonhead): (embryonic cycle 6, in situ reporter) PMID:14561634; (embryonic cycle 7, in situ reporter) PMID:14561634; 16 more
- CaBP1 (calcium-binding protein 1): (embryonic stage 9, RNA in situ) PMID:9770267; (embryonic stage 14, RNA in situ) PMID:9770267; 10 more
- Cyp12d1-d (Cytochrome P450 12d1 distal): (embryonic stage 11, RNA in situ) PMID:19289821; (embryonic stage 12, RNA in situ) PMID:19289821
- Cyp12d1-p (Cytochrome P450 12d1 proximal): (embryonic stage 12, RNA in situ) PMID:19289821; (embryonic stage 11, RNA in situ) PMID:19289821
- Cyp303a1 (Cytochrome P450 303a1): (embryonic stage 16, RNA in situ) PMID:19289821; (embryonic stage 13, RNA in situ) PMID:19289821; 2 more
- Cyp49a1 (Cytochrome P450 49a1): (embryonic stage 16, RNA in situ) PMID:19289821; (embryonic stage 15, RNA in situ) PMID:19289821; 2 more
- Cyp4ae1 (Cytochrome P450 4ae1): (embryonic stage 14, RNA in situ) PMID:19289821; (embryonic stage 16, RNA in situ) PMID:19289821; 2 more
- Dcp-1 (Death caspase-1): (embryonic stage 17, RNA in situ) PMID:8999799; (embryonic stage 16, RNA in situ) PMID:8999799
- Delta (delta): (embryonic stage, in situ reporter) PMID:9409832
- Dfd (Deformed): (embryonic stage 14, in situ reporter) PMID:7910795; (embryonic stage 13, in situ reporter) PMID:7910795
- Dll (Distal-less): (late extended germ band stage, in situ reporter) PMID:11290719; (embryonic stage 13, in situ reporter) PMID:11290719; 8 more
- eyg (eyegone): (embryonic stage, transcript expression) PMID:9811867
- Fer1HCH (Ferritin 1 heavy chain homologue): (embryonic stage 10, RNA in situ) PMID:17603097; (embryonic stage 11, RNA in situ) PMID:17603097; 1 more
- Fer2LCH (Ferritin 2 light chain homologue): (embryonic stage 10, RNA in situ) PMID:17603097; (embryonic stage 11, RNA in situ) PMID:17603097; 1 more
- fru (fruitless): (embryonic stage 10, in situ reporter) PMID:23063363; (embryonic stage 11, in situ reporter) PMID:23063363; 2 more
- Fur1 (Furin 1): (embryonic stage 9, in situ reporter) PMID:23063363; (embryonic stage 10, in situ reporter) PMID:23063363; 2 more
- grn (grain): (embryonic stage 5, RNA in situ) PMID:7559649
- H15 (H15): (embryonic stage 15, in situ reporter) PMID:10656766; (embryonic stage 12, in situ reporter) PMID:10656766; 2 more
- hbn (homeobrain): (embryonic stage 8, RNA in situ) PMID:10940637; (late extended germ band stage, RNA in situ) PMID:10940637; 13 more
- HDAC1 (Histone deacetylase 1): (embryonic stage 10, immunohistochemistry) PMID:10485845; (embryonic stage 9, immunohistochemistry) PMID:10485845
- kirre (kin of irre): (embryonic stage 16, RNA in situ) PMID:11684659
- kn (knot): (embryonic stage 11, in situ reporter) PMID:23063363; (embryonic stage 12, in situ reporter) PMID:23063363; 2 more
- lab (labial): (embryonic stage, in situ reporter)
- lace (lace): (embryonic stage, RNA in situ) PMID:10490662
- Ndg (Nidogen): (embryonic stage 12, RNA in situ) PMID:30567930; (embryonic stage 11, RNA in situ) PMID:30567930
- oc (ocelliless): (embryonic stage 10, immunohistochemistry) PMID:12835380; (embryonic stage 11, immunohistochemistry) PMID:12835380; 1 more
- pcm (pacman): (embryonic stage 7, RNA in situ) PMID:10349620; (embryonic stage 10, RNA in situ) PMID:10349620; 3 more
- pdm2 (POU domain protein 2): (dorsal closure stage, in situ reporter) PMID:23063363; (embryonic stage 11, in situ reporter) PMID:23063363; 8 more
- primo-2 (primo-2): (embryonic stage, northern) PMID:10675607
- ptc (patched): (late extended germ band stage, in situ reporter) PMID:11290719; (embryonic stage 11, in situ reporter) PMID:11290719; 8 more
- Pvr (PDGF- and VEGF-receptor related): (embryonic stage 10, RNA in situ) PMID:11677054
- rho (rhomboid): (embryonic stage 6, in situ reporter) PMID:1363086; (embryonic stage 8, in situ reporter) PMID:1363086; 1 more
- rost (rolling stone): (embryonic stage 12, northern) PMID:9230076
- rpr (reaper): (embryonic stage 12, RNA in situ) PMID:12711543
- run (runt): (embryonic stage, immunohistochemistry) PMID:2249771; (gastrula stage, RNA in situ) PMID:2847961; 9 more
- skl (sickle): (embryonic stage 11, RNA in situ) PMID:11818064; (embryonic stage 12, RNA in situ) PMID:11818064
- sog (short gastrulation): (embryonic stage 6, RNA in situ) PMID:10201373
- SoxN (SoxNeuro): (embryonic stage 3, RNA in situ) PMID:10781960
- spz6 (spatzle 6): (embryonic stage 16, RNA in situ) PMID:11536362
- stg (string): (embryonic stage 12, in situ reporter) PMID:10101114; (early extended germ band stage, in situ reporter) PMID:10101114; 13 more
- stich1: (embryonic stage 15, RNA in situ) PMID:11102367
- tld (tolloid): (embryonic stage 8, in situ reporter) PMID:8264640
- Tollo (tollo): (embryonic stage 12, RNA in situ) PMID:12617819; (embryonic stage 9, RNA in situ) PMID:12617819; 2 more
- Tom (Twin of m4): (embryonic stage 14, RNA in situ) PMID:11044604
- ttk (tramtrack): (embryonic stage, in situ reporter) PMID:9409832

Structure: embryonic head
Any head of the embryo.
Identifier: FBbt:00000155
Parent terms: is a head; is a embryonic tagma
Child terms with annotated genes: embryonic head segment (193); procephalic neurogenic region (377); embryonic/larval mouth (7); cephalopharyngeal skeleton (12)
